# orofaciodigital syndrome XIV

Organism: Xenopus tropicalis
Source: Alliance of Genome Resources disease annotations
Evidence codes: IEA electronic annotation

An orofaciodigital syndrome that is characterized by severe microcephaly, trigonocephaly, severe intellectual disability and micropenis, in addition to oral, facial and digital malformations (gingival frenulae, lingual hamartomas, cleft/lobulated tongue, cleft palate, telecanthus, up-slanting palpebral fissures, microretrognathia, postaxial polydactyly of hands and duplication of hallux) that has material basis in homozygous or compound heterozygous mutation in the C2CD3 gene on chromosome 11q13.

Associated genes (1):
- c2cd3 (C2 calcium-dependent domain containing 3): implicated via orthology, IEA based on C2CD3 (Hsa)

Identifier: DOID:0060958
Synonyms: C2CD3-RELATED CONDITION; C2CD3-RELATED DISORDERS; OFD14; orofaciodigital syndrome 14; OROFACIODIGITAL SYNDROME TYPE 14
Parent terms: is a autosomal recessive disease; is a orofaciodigital syndrome
